sodium ion transport
Dictyostelium discoideum, Gene Ontology annotations

The directed movement of sodium ions (Na+) into, out of or within a cell, or between cells, by means of some agent such as a transporter or pore.

Identifier: GO:0006814
Synonyms: sodium transport
Parent terms: is a metal ion transport
Child terms with annotated genes: sodium ion transmembrane transport (4)
Aspect: biological process
Evidence codes: IEA electronic annotation; ISS sequence or structural similarity

Genes annotated directly (4):
- nhe1 (Na-H exchanger): involved in, IEA
- DDB_G0267924 (Na+/K+ ATPase): acts upstream of or within, ISS
- commd3 (COMM domain-containing protein 3): involved in, IEA
- DDB_G0281877 (hypothetical protein): involved in, IEA

Further genes annotated to more specific terms (1):
ionA
